Organism: Homo sapiens
Source: ChEA3 tissue library, retina
Content: genes co-expressed with the factor in samples of this tissue

Co-expressed genes (300):
ZNF334 ZNF626 ZNF614 ZNF529 ZNF439 TM2D3 ZNF583 ZFP14 ZNF542P ZNF549 ZNF382 ZNF570 ZNF253 ZNF546 ZNF329 ZNF419 ZNF776 ZNF568 LARGE1 ZNF224 DET1 ZNF226 ZNF43 ZNF285 ZNF606
NEXMIF ZNF616 ZNF181 HEMK2 ZNF555 CTD-2554C21.2 ZNF8 ZNF548 ZNF737 C22orf39 ZNF264 ZNF230 C17orf75 ARMCX4 ZNF840P ZNF433 ZNF350 ZNF814 HUNK ZNF585A ZNF491 ZNF136 ZNF599 LLNLF-187D8.1 ARPIN
ZIK1 ZNF558 ZNF493 ZNF418 GPR137C ZNF154 IFT172 ZNF83 ZNF844 TMEM170A ZNF793 FAM227A STARD9 ZNF763 ZNF559 L3MBTL1 LINC02210 PIK3C3 ZNF766 ZNF155 ZNF225 ZNF615 CARD8 ZNF785 ARIH1
TDRD9 ZNF135 EIF4ENIF1 ZNF461 ZNF397 LINS1 ZNF134 SLC35A5 CECR2 ZNF578 ZNF677 TSPAN31 ZNF234 ZNF663P NLRP2 ZNF211 RP11-437B10.1 ZNF431 RRN3P1 ADCY10P1 LRRC28 DDX25 CEP63 ARL10 DPY19L3
ZNF826P DZIP3 ZNF100 ZNF610 ZNF160 AK9 ZNF790 TSPYL3 ZNF527 ZNF333 KRABD5 MUPP GALC RIC3 PPM1K ZNF430 ANKDD1A SOCS7 AC074141.3 SOX6 ZNF577 ZNF302 ZNF254 DZANK1 BCLAF3
ZNF429 DNAL1 EPHX2 ZNF286B ZNF587 ZNF671 ZNF417 ZDHHC15 ZFP3 ZNF613 LIN52 ASRGL1 ZNF780A TBCK GOSR1 CCDC180 CBFA2T2 ACSS1 USP33 LSAMP KLHL7 TCEANC DRC8 HERC2P9 ZNF486
CDKL5 SPEF2 SCAND2P PAK1 ALG9 RGPD6 ZNF567 ZNF765 ZNF506 RALGPS1 ZNF551 SCD5 CFAP70 ZNF528 ZNF93 CEP95 HACD3 CHRNA7 ZNF708 ZNF385C SEPTIN7P2 DYRK1A ZNF627 VPS54 TMEM231
TTC3 RP5-981L23.2 MPHOSPH8 ZNF132 ZFP30 ZNF624 LRRC57 OARD1 ZNF426 SRRM4 ATE1 PEX11A VCF2 PIPOX TTLL9 FAM161A JAM2 RYR3 STXBP4 GTF2IRD2 TVP23A ZNF347 HIF3A ZNF415 WNK3
GSDMB PARP6 CEP43 ZNF420 CACNA1E ZNF470 LRRC37A3 HSDL1 THUMPD1 ZMAT1 HEMK1 HPS4 ZNF383 AC024560.3 EPC1 ZNF480 PIAS1 RP11-111M22.2 ZNF791 ZNF841 ABAT ZNF726 MED28 WDR31 GPRASP3
EFHC1 ZNF772 POLR1HASP ZNF630 CACNA1C CES4A PPM1D PCYT1B ZNF781 AMY2B ZNF280D RPAIN GTF2H5 LRP2BP HMG20A DMAC2L IQCK ZNF554 LAMTOR3 LRRC37B AMN1 ZNF780B ZNF536 FBXL20 ZC3H8
SECISBP2 ZNF445 TADA2A DDX4 MPPED2 LRRC74BNL MSI2 NDUFAF5 GDPD1 PAAF1 DAAM1 LYRM7 PDE1B PKNOX1 ZNF605 DYNC2LI1 C21orf91 HYDIN2 ENTPD1 GSTM2 TUBGCP4 ZNF441 NELL1 MROH8 SCYL3
TPTEP1 SCRN3 ZNF112 TMEM220 ULK2 FTO GRIA1 SYNRG PXYLP1 PCMTD2 ZNF19 ZNF44 ZSCAN30 GABRQ ZNF813 ZNF268 IPO5P1 TFIP11 RABL2B ST8SIA5 ZNF788P ZNF880 GPALPP1 CHURC1 CDH7

Transcription factor: ZNF649 (zinc finger protein 649)
